Disease: Porencephalic cyst
Species: Homo sapiens
Database: DisGeNET, all sources
UMLS: C4082172
Class: Disease or Syndrome

Score 0.1 to 0.3 (27):
ADAR KIF1A COL4A1 COL4A2 FGFR1 GPX4 HRAS RBPJ KRAS LAMB1 NOTCH1 NRAS PLOD1 SNRPB OFD1 ZNHIT3 RNASEH2A TREX1 SAMHD1 TCTN3 DLL4 ARHGAP31 DOCK6 IFIH1 RNASEH2B
RNASEH2C EOGT

Score below 0.1, mostly text-mined (1):
ANO10
